Gene list: vsx1
Species: Danio rerio
Database: FishEnrichr library GO Biological Process 2018
Set type: genes annotated to a Gene Ontology biological process

Genes (53):
- bhlhe40 (basic helix-loop-helix family, member e40)
- bhlhe41 (basic helix-loop-helix family, member e41)
- cbfa2t2 (CBFA2/RUNX1 partner transcriptional co-repressor 2)
- cbfa2t3 (CBFA2/RUNX1 partner transcriptional co-repressor 3)
- cdkn1ba (cyclin dependent kinase inhibitor 1Ba)
- cdkn1bb (cyclin dependent kinase inhibitor 1Bb)
- cipca (CLOCK interacting pacemaker a)
- cipcb (CLOCK interacting pacemaker b)
- cnot1 (CCR4-NOT transcription complex, subunit 1)
- cnot2 (CCR4-NOT transcription complex, subunit 2)
- cnot9 (CCR4-NOT transcription complex subunit 9)
- cops2 (COP9 signalosome subunit 2)
- cry1a (cryptochrome circadian regulator 1a)
- cry1b (cryptochrome circadian regulator 1b)
- cry2 (cryptochrome circadian regulator 2)
- daxx (death domain associated protein)
- dmbx1a (diencephalon/mesencephalon homeobox 1a)
- foxd3 (forkhead box D3)
- foxl1 (forkhead box L1)
- hey2 (hes related family bHLH transcription factor with YRPW motif 2)
- igfbp2a (insulin like growth factor binding protein 2a)
- igfbp2b (insulin like growth factor binding protein 2b)
- insm1a (INSM transcriptional repressor 1a)
- kat6a (lysine acetyltransferase 6A)
- kat6b (lysine acetyltransferase 6B)
- kat7a (lysine acetyltransferase 7a)
- kat7b (lysine acetyltransferase 7b)
- lhx9 (LIM homeobox 9)
- pds5a (PDS5 cohesin associated factor A)
- phf10 (PHD finger protein 10)
- riox1 (ribosomal oxygenase 1)
- ripply1 (ripply transcriptional repressor 1)
- si:ch211-132b12
- si:ch211-166g5
- si:dkey-210j14
- si:zfos-1192g2
- six2a (SIX homeobox 2a)
- six2b (SIX homeobox 2b)
- six3a (SIX homeobox 3a)
- six3b (SIX homeobox 3b)
- six4a (SIX homeobox 4a)
- six4b (SIX homeobox 4b)
- six5 (SIX homeobox 5)
- six7 (SIX homeobox 7)
- six9 (SIX homeobox 9)
- smad1 (SMAD family member 1)
- smad9 (SMAD family member 9)
- stc1l (stanniocalcin 1, like)
- thraa (thyroid hormone receptor alpha a)
- tp63 (tumor protein p63)
- zbtb14 (zinc finger and BTB domain containing 14)
- zc3h4 (zinc finger CCCH-type containing 4)
- zgpat (zinc finger, CCCH-type with G patch domain)
